Set: TG(20:3(5Z,8Z,11Z)/20:4(8Z,11Z,14Z,17Z)/22:5(7Z,10Z,13Z,16Z,19Z))
Species: Homo sapiens
Database: Harmonizome dataset HMDB Metabolites of Enzymes
Link: http://www.hmdb.ca/metabolites/HMDB51334
Set type: metabolite
Association: protein-metabolite associations by manual literature curation
Measurement: association by literature curation

Genes (34):
APOA1, APOA4, APOA5, APOB, APOC3, APOE, CD36, CEL, CES1, CETP, CPT1A, CPT1B, CPT2, DGAT1, DGAT2, LIPA, LIPC, LIPE, LIPF, LIPG, LPL, MGLL, MOGAT1, MOGAT2, MOGAT3,
MTTP, P4HB, PLB1, PNLIP, PNLIPRP1, PNLIPRP2, PNPLA3, PNPLA4, SLC27A1
